Organism: Homo sapiens
Source: Harmonizome dataset DisGeNET Gene-Disease Associations
Set type: disease
Association: gene-disease associations curated from genetic association studies
Measurement: genetic association by data aggregation from genome-wide association and other genetic association studies

Genes (89):
- TSC22D1 (TSC22 domain family member 1)
- CDK6 (cyclin dependent kinase 6)
- ADM (adrenomedullin)
- METAP2 (methionyl aminopeptidase 2)
- TMEM97 (transmembrane protein 97)
- CEP85L (centrosomal protein 85L)
- TFG (trafficking from ER to golgi regulator)
- ERCC1 (ERCC excision repair 1, endonuclease non-catalytic subunit)
- APIP (APAF1 interacting protein)
- IGFBP5 (insulin like growth factor binding protein 5)
- DMBT1 (deleted in malignant brain tumors 1)
- CXCL12 (C-X-C motif chemokine ligand 12)
- HMGA2 (high mobility group AT-hook 2)
- CD74 (CD74 molecule)
- SETD2 (SET domain containing 2, histone lysine methyltransferase)
- LRRN2 (leucine rich repeat neuronal 2)
- SLC38A5 (solute carrier family 38 member 5)
- TP73 (tumor protein p73)
- RTEL1 (regulator of telomere elongation helicase 1)
- FOLH1 (folate hydrolase 1)
- CDKN2B (cyclin dependent kinase inhibitor 2B)
- SMUG1 (single-strand-selective monofunctional uracil-DNA glycosylase 1)
- RB1 (RB transcriptional corepressor 1)
- KLF4 (KLF transcription factor 4)
- PEA15 (proliferation and apoptosis adaptor protein 15)
- HPSE (heparanase)
- DCX (doublecortin)
- CTSD (cathepsin D)
- ASCL1 (achaete-scute family bHLH transcription factor 1)
- TP53 (tumor protein p53)
- TNFRSF13C (TNF receptor superfamily member 13C)
- ATP2A2 (ATPase sarcoplasmic/endoplasmic reticulum Ca2+ transporting 2)
- VEGFA (vascular endothelial growth factor A)
- BCL2 (BCL2 apoptosis regulator)
- ATP1B2 (ATPase Na+/K+ transporting subunit beta 2)
- FOXM1 (forkhead box M1)
- SMARCE1 (SWI/SNF related BAF chromatin remodeling complex subunit E1)
- MKI67 (marker of proliferation Ki-67)
- SLC1A2 (solute carrier family 1 member 2)
- EGF (epidermal growth factor)
- MIB1 (MIB E3 ubiquitin protein ligase 1)
- G6PD (glucose-6-phosphate dehydrogenase)
- IGFBP2 (insulin like growth factor binding protein 2)
- GSTP1 (glutathione S-transferase pi 1)
- BRAF (B-Raf proto-oncogene, serine/threonine kinase)
- FGFR2 (fibroblast growth factor receptor 2)
- ITGA5 (integrin subunit alpha 5)
- MAP2K7 (mitogen-activated protein kinase kinase 7)
- RAF1 (Raf-1 proto-oncogene, serine/threonine kinase)
- PTEN (phosphatase and tensin homolog)
- IFNB1 (interferon beta 1)
- FABP7 (fatty acid binding protein 7)
- EGFR (epidermal growth factor receptor)
- CDCA7L (cell division cycle associated 7 like)
- ATG7 (autophagy related 7)
- MAP2 (microtubule associated protein 2)
- PTPN11 (protein tyrosine phosphatase non-receptor type 11)
- GRIA1 (glutamate ionotropic receptor AMPA type subunit 1)
- GPR162 (G protein-coupled receptor 162)
- SOX2 (SRY-box transcription factor 2)
- H3-3B (H3.3 histone B)
- CCND1 (cyclin D1)
- CCND2 (cyclin D2)
- PTGDS (prostaglandin D2 synthase)
- STAT3 (signal transducer and activator of transcription 3)
- CRYAB (crystallin alpha B)
- HIF1A (hypoxia inducible factor 1 subunit alpha)
- CDKN2A (cyclin dependent kinase inhibitor 2A)
- ANXA2 (annexin A2)
- H3-3A (H3.3 histone A)
- AKT1 (AKT serine/threonine kinase 1)
- GSTT1 (glutathione S-transferase theta 1)
- BCL6 (BCL6 transcription repressor)
- SETX (senataxin)
- AQP4 (aquaporin 4)
- APTX (aprataxin)
- MGMT (O-6-methylguanine-DNA methyltransferase)
- ITGAV (integrin subunit alpha V)
- ATRX (ATRX chromatin remodeler)
- CHI3L1 (chitinase 3 like 1)
- ARHGAP24 (Rho GTPase activating protein 24)
- MDM2 (MDM2 proto-oncogene)
- CCN2 (cellular communication network factor 2)
- IDH1 (isocitrate dehydrogenase (NADP(+)) 1)
- IL4 (interleukin 4)
- IDH2 (isocitrate dehydrogenase (NADP(+)) 2)
- PRDX1 (peroxiredoxin 1)
- CYC1 (cytochrome c1)
- ROS1 (ROS proto-oncogene 1, receptor tyrosine kinase)

Gene set: Adult Anaplastic Astrocytoma
Link: https://www.disgenet.org/browser/0/1/0/C0280483
